Organism: Gallus gallus
Source: Gene Ontology annotations
Aspect: molecular function
Evidence codes: IEA electronic annotation

Genes annotated directly (1):
- RAB26 (RAB26, member RAS oncogene family): enables, IEA

GO term: GMP binding
Binding to GMP, guanosine monophosphate.
Identifier: GO:0019002
Parent terms: is a guanyl ribonucleotide binding; is a anion binding
